KLF4 (part 2 of 2)
Homo sapiens, Harmonizome dataset ChEA Transcription Factor Targets

Kruppel-like factor 4 (gut).  (NCBI Entrez Gene Database, 9314)

Link: http://www.ncbi.nlm.nih.gov/gene/9314
Set type: transcription factor
Association: target gene-transcription factor associations from low-throughput or high-throughput transcription factor functional studies
Measurement: association by data aggregation

Genes, continued:
SARS2, G2E3, LRRN4CL, CSRP2, FANCI, MED11, KCNK13, NPM3, SLC71A2, WDR72, HAUS8, NIN, BLCAP, PSPH, LONP2, PDIA5, UXT, B3GALT4, EIF4A2, KIF5C, UTP18, RB1, USB1, P4HA2, NDUFB5,
TSLIG3B, GINS3, FBXL19, SLC1A4, CSPG4, MZT2A, JADE2, UNC13A, MFSD12, CALU, TOE1, SND1, CCNA2, CACNB1, PTPN12, SLC7A5, H1-5, GMPR2, BNIP3, TLX3, MSX1, FAM78A, EPS15L1, PSMC5, DHRS13,
CRKL, TMEM126B, KLF8, ABI3, OTUD4, STXBP3, ARHGAP39, ORAI3, NSFL1C, YTHDC1, TMEM234, MEPCE, DHX32, MEAF6, IPO9, MLLT11, MRPL13, MTA2, TIMM9, ELOVL6, STMN2, NDEL1, ETS2, NUDT21, COX19,
CDC16, TBX18, TRAM1L1, UACA, TRAF7, KCNMA1, RIPK1, TCL1A, MACO1, HNRNPH3, BCLAF1, PARD6B, BMP7, CSNK1A1, ATL2, GTPBP3, EIF3I, UTP3, GSC, RPS2, RHEBL1, CCT6A, PABPN1, CERS4, ACP6,
NKX2-3, NOTCH2, SERPINB5, MARS1, CAPN5, FOXK1, CHST3, PRDX1, DPPA3, PHF11, RC3H1, AMIGO2, CCDC68, FOXA3, FAM91A1, TMEM94, AMER3, SOS1, ACADL, NHERF1, PER2, ABTB1, ABTB2, SH3GLB1, SMAD7,
WHR1, TMEM131, ATP2A3, CBX8, HSPA1A, SPHK1, TRRAP, NTAQ1, CLTB, EPB41L5, CMTM6, COL2A1, INSM1, DPP7, NUP160, WDFY3, MCUR1, GADD45G, SLC22A5, TRMO, MYCN, LRRC61, SPRED1, GNAO1, FBLN1,
SRSF7, ID2, SNAP29, GRN, ATN1, COX5A, RNF11, USP3, DNLZ, RNF25, ERI1, C19orf25, SENP8, SNX10, PPM1B, RNF208, CD59, MED20, MAP4K2, ARHGAP1, TUBB, ANKRD9, SLC17A5, SUOX, CCR9,
GPCPD1, ONECUT3, AARS1, SLC35F2, RPS6KA2, RPS5, NFATC1, USP43, CCN1, NOTCH3, SH3GL1, POLE, KIF21B, ZNF335, E2F5, TFRC, ZFP41, ELMOD2, CKB, RAMAC, EMILIN1, LY6H, WSB1, GFM2, KIRREL2,
ZNF655, C3orf62, KCNJ14, SPRY2, FIRRM, H2BC11, DIPK1B, WDR53, HIPK2, WDR83, MEF2D, FCHO2, JAM2, NDUFB7, TUBB4B, PRPF3, XPNPEP1, OTX1, H2BC8, SLC16A1, MAFB, SLBP, DGAT1, PPP1CC, ZP3,
FGFR3, RGMA, AJUBA, ZCWPW1, SLC30A2, CCDC25, MRPL51, PRDM4, ISCU, PACS2, RIPPLY1, POFUT4, POLR1E, CABIN1, ICA1, SLC9B1, TCN2, TOB2, PLEC, NIBAN2, RPAIN, CDC42EP3, COPS6, GPC4, HS6ST1,
STX3, RAD54L, WFDC2, PAX6, TBC1D7, NUAK2, ZNF799, UBE2G1, SLC16A9, TUBA1A, POLR3B, NKAPL, ADGRL1, PELP1, C16orf54, RPS18, SOD2, CPSF4L, TXNIP, PTP4A1, ATL3, ZFAND6, IL15, PSME4, TMC8,
IFITM5, COPG1, RDX, RAC1, PPM1G, PDRG1, BACE2, PUS7, CYB561A3, NEURL1B, FLVCR1, IRF1, LARP1B, SIM1, VGF, CDK4, STK39, NDE1, PGCKA1, RNF170, ZBTB22, ZFP69, NOSIP, USP44, HOXB3,
TBX1, PRR15, SELENOV, THAP3, LARP6, USE1, HIPK1, DUOX2, ATG4C, DRAM1, EXOSC5, NDUFS1, ALG6, COQ3, NNAT, TTC39B, METTL8, CSNK2A2, ELP2, NUCKS1, SLC15A1, KLRG2, PRR11, CHST10, ZNF76,
AP1M1, CYFIP1, DBF4, LAMB2, ANKRD10, UPB1, GTF2H1, KIF15, NFKBIA, SEMA6A, NR5A1, CENPL, CYB5R1, CMSS1, KLC1, ANO6, BRD9, CNBP, CSNK1G2, TTF2, RERG, CYP20A1, ALOX12, DNAJC22, ARHGEF2,
NKX3-2, FZD10, PTPRS, USP10, CST3, MRPL16, TSG101, ETHE1, GABBR1, MTFR1L, KIF26B, SHISA2, TMOD3, ACTRT3, PLSCR3, CNOT7, JPH1, KRIT1, ACP5, LHX9, SYVN1, DSE, FOS, TBX15, CNIH4,
MAST1, RIOX2, GPR84, GFRA1, HOXB5, RALGDS, FBXO2, CRB3, RXYLT1, ABHD2, CTBP2, SFRP1, SORCS2, POMK, AOX1, HOXA1, NELFB, ADGRE5, COG8, HYAL3, SLC13A2, PTMS, PLXNB1, TSC22D4, LYRM7,
ESYT3, GTF2F1, FDPS, ANKFY1, MXD4, CXXC4, TRIM26, FBXO31, ACADS, DIS3L2, GSX2, TRUB2, MYL7, ARPC5L, RIC8A, TTLL8, HSPD1, PARP1, RPL12, ANKS1A, CMC1, RNF166, HINFP, HYAL2, SAMTOR,
LAMB1, DLX3, PRDM14, CDC42SE2, PABPC1, TK2, H3C4, DST, NMNAT1, ARHGAP22, CHCHD4, CYP4F22, LMX1B, KDM5B, WDR91, TIGAR, OAS2, GLI3, C8orf58, LFNG, HSPA4, TMEM39A, PKP1, MIS18BP1, PDXK,
USPL1, RCC2, RPL19, AFG3L1P, KRABD3, CDK2, SRC, TMEM120A, SPATA24, FAM168A, MYB, ATOH1, BLOC1S5, TLE5, ANKRA2, POLR1G, FBXO30, CDC7, PRKAR1A, AIRE, RBM4B, SMIM3, MANF, DIXDC1, NES,
FBXO44, CNNM4, MAN1B1, NOP2, SIAH2, PRDM1, ZNF524, NCOR2, ADRM1, SCD5, EOMES, DENND2A, GPR19, GAS2L1, TRIM46, H2AC14, SHC1, AHCTF1, PRLHR, THBS2, TYMP, TBC1D15, HS1BP3, MTNR1A, MRPL18,
TMEM200A, ASCL2, NDN, PRKAB1, TRIM56, TMEM132E, AGPAT4, A4GALT, KATNB1, IL4R, IMMT, FBXL14, AKAP1, FZD1, LMAN2L, GAD1, CENPU, MAPK7, RNF38, LUZP1, RNF149, PYCR2, KIAA1328, PIGZ, PNPLA3,
ZBTB6, RPS20, LPGAT1, RMI1, FERRY3, ECHDC2, SFT2D2, MSH5, SHOX2, XPO5, TIPARP, CXCL14, CSPG5, ZMYM3, RASL11B, ADGRA2, UNG, RGS20, RCAN1, SLC25A35, NTMT1, RETSAT, WASF2, NFYB, ROBO2,
ANLN, CLDN7, LAMC2, MMP16, PRPH, ORC5, SLCO4C1, ARV1, HMGA1, WBP2, SLC35F5, TACC3, TM4SF5, TYW5, BMP2, RACK1, C5orf34, KDSR, MICU2, TSEN54, APOA1, IL36R, TSHZ1, POMGNT1, AMBRA1,
SUPT6H, MSX2, B3GALNT2, ACCS, NCOA3, FBXL8, ALS2CL, RTN4RL2, PEX5, LTO1, HOXB13, CENATAC, TBKBP1, PDE6A, TTC4, GMFG, INHBB, USP1, ZNHIT2, ZBTB5, CCND2, CIC, BAD, RBKS, ASXL1,
DSTYK, TSSC4, SLC28A3, CIT, NAIF1, SERPINE2, RIC8B, RANGAP1, HSPA1L, POU4F1, KTI12, SEMA3F, PCMT1, SPRYD3, TXNDC9, SLC6A7, RPL7A, ALKBH2, FOXC1, LGALS3, ZNRF1, THAP12, ANAPC11, GTPBP2, CACNA1H,
SERP1, ADPRM, ZIC5, PDE11A, SCCPDH, RELL1, ARL6IP1, CCS, LRRC43, RTN4, NEUROG2, CKAP4, DYNC1I2, SLC30A9, NOCT, TCP11, S100PBP, SLC52A1, TMC6, TIMM21, TRIB3, CFAP52, PPP6C, HSPB1, CBX2,
ZFP36L2, CYP4F3, B4GALT3, UCHL5, NUP88, BCL11A, CAPN10, ACOT9, SOX13, AP2B1, NFRKB, TSSK6, TIPRL, ACBD3, SINHCAF, AURKB, PDE1A, ADI1, EPHB4, PTGES3, PLCD3, SLIT2, AVP, CATSPERG, RPS23,
GDF3, BIRC6, AZIN1, PPP1R14B, KLF10, EEF1B2, AGK, PIP5K1B, CA2, DCAF12, SPMAP1, XRN2, TBX4, EPOP, FTSJ3, REPIN1, PYGL, LGTN, MRPS17, ESCO2, ACBD4, TDRP, ALG3, EIF3J, TRIM8,
ADGRG1, KIFC1, ZNHIT3, ZNF503, LLGL1, PEX12, HDC, CCDC38, SELENOI, GRHL2, PAK1IP1, TUBGCP2, CRHR1, GNB1L, CHMP1B, ERCC6L, WNT1, ASIC2, SZRD1, ANKRD17, NSA2, SNTB2, DNPEP, TMSB4X, COL5A1,
ZFP42, UBTD1, NLRP3, UBE2R2, KCNB1, NME2, SLC38A9, ULK2, FOXRED2, NR4A2, PCDH10, RHEB, ACP2, POLG, SPIRE2, TRIM25, DNAJB3P, KLHL11, MTMR14, TUBB3, ZNF143, ADM, DBNL, ATP8B3, G6PC3,
FZD5, UBALD2, ZC3H7A, MED1, UPF1, OGDHL, ACP3, MAD2L1BP, EHD1, R3HCC1L, RPS28, RADIL, NR2F2, TENT2, BCAP31, PXN, NT5DC1, H2AC13, SPNS1, AHDC1, GPR135, APOA2, NAXE, POLR3H, AMDHD2,
LRRC75B, SIVA1, C6orf89, F12, ANXA11, MRPL57, TFR2, ADAM19, ZC2HC1C, NBL1, ZNF184, TMEM209, PKN3, RAB8B, DAP3, TBK1, NKX6-2, FLII, AHNAK, H3C1, TCTA, MGRN1, FGF8, MGLL, DIDO1,
STK38, ANXA5, ALDOA, SLC39A13, ENTREP3, BCAT2, TMEM53, EPCIP, SPPL2B, KCTD21, ESD, LRRFIP1, PRRC1, MCPH1, VPS11, TTYH2, XKR9, RAB20, PGM2, PRKAR1B, SHISA3, TLE4, C16orf46, TRIM27, PARD6A,
BMF, BCKDHA, ZCCHC14, PDE8A, CREBZF, CIAO2B, TMC7, SRPK1, PGAP6, CDKN2C, AKAP19, ACTR3, INVS, HSPB8, CHST11, MTHFSD, SAMM50, ECD, NRBF2, CLN3, GPRC5C, SC5D, DRAM2, CDKN1B, GNGT2,
AGER, HLX, MDK, UBR3, EPN1, TAF1D, PRODH, EPRS1, CARHSP1, AHCYL1, METTL5, PPP1R7, ZFPM1, BCL10, HNRNPA1, TMEM25, ENTR1, PANX2, NDRG2, CCT4, SP3, SLC3A2, RPL37, NUP62, LHX5,
ZNF664, SLC25A42, SHOC2, HEMK1, PHF5A, TRAPPC8, UNC13D, NRTN, KCNH8, B3GNT2, MARS2, COG1, GNMT, MYNN, FIGN, RPAP1, USP8, FKBP3, EZH1, PGAM2, KCNJ3, BOLA1, SNAPC3, LYAR, PFKFB2,
SLC32A1, CEP95, SPATA22, FAM89A, KHNYN, ARHGEF10, IRAK3, PUM1, SFXN4, GSTM1, N4BP3, EFNA5, PIM1, PAX3, PLEKHF1, MPZL1, SLC6A15, S1PR3, LHB, RSBN1L, MEGF11, TRAPPC10, CDIN1, KDM2A, G3BP1,
SPIC, RPS15, RSPH3, STAG1, MKLN1, H2AC6, HINT1, TLCD3A, ZHX1, TDRD3, SPTY2D1, HSPA12A, ZNF800, PRAF2, SNX5, BTF3, ZNF622, SLC44A2, CLASRP, RPL31, GTF2A1L, TGIF2, KCNH3, PAICS, HDLBP,
DBX1, PMVK, JAK3, THAP7, NRM, ZSCAN21, GOLGA2, BSPRY, EIF1AX, CENPQ, TRIM15, ZNF7, GSE1, RWDD1, TULP2, SESN3, RMC1, CCNL1, RPL38, UCK2, CCT7, ZBTB8A, AKAP8, SLC25A22, DDI2,
ADISSP, WDR77, KIAA1191, CTR9, OSTM1, EN2, SSNA1, UNC119, REEP3, CHURC1, NCAPH, NAE1, FXYD1, STEAP1, PHYKPL, GRK6, MLF2, ATG9B, CACNA2D3, ST6GALNAC2, TMPO, DDX59, NEFM, ADORA1, SESTD1,
RAD51AP1, PHF1, DGUOK, GPBP1L1, ZNF672, ORAI1, B3GNT7, CAST, BCL2L12, ATIC, TCOF1, SLC10A7, MYC, SHQ1, INTS3, LNPK, GAMT, LUC7L2, INSYN1, RDM1, H4C9, CDK11B, NR2F6, NSUN2, STOML1,
DCUN1D3, RREB1, ZWILCH, IGFBP2, MTRFR, PRR14, LNX2, KNTC1, THAP11, TMEM43, MKX, PPP1R10, IGFALS, GPX4, POLDIP3, H4C1, ZNF48, CHML, TMED6, SF1, NEIL3, CCR6, PLCD1, LEPROT, PRDX4,
ING1, ZFP64, LSM1, ATP6V1B2, GTPBP4, VAX1, HARBI1, PWP1, ECHS1, KBTBD4, KCNS3, METTL6, CD55, MCOLN1, ADAT1, NANOS3, OTUD7B, C1orf115, INCENP, LHFPL5, SSMEM1, ZNF219, LRCH4, TBL1XR1, FEM1C,
EXOSC10, STKLD1, IFT54, RNASEH2A, GJA1, ECE2, PCSK2, PMP22, CDCA7, NDUFS4, RUSC2, CDC42BPB, TNFRSF11A, SDC4, DPYS, RCN1, TAB3, NPPB, DMRTA2, DCAF8, AGO2, SLC44A4, LENG8, CCT3, NMT2,
KCTD18, GABPB1, GCNT1, TRAPPC2L, SNX14, ZNF707, H4C6, SKIC8, ERLIN1, NSUN6, CASQ2, CNTNAP1, CCNI, DCLK1, KRT19, CEP78, CAPRIN1, SLC25A25, PAX2, TRADD, PCGF3, HOXC13, FOXB1, MRPL1, MANEAL,
GLIS2, SENP5, MNX1, CHSY1, RBBP5, NUCLEOLIN, INPPL1, NPAS2, PRLR, ZNF346, CCM2, GRSF1, SLC39A4, MALL, SLC5A1, FOSL1, STIP1, RBM3, PLEKHG2, RPA1, PAK4, DSTN, SF3B1, WNT3, NOP58,
ANP32A, ODAD3, DYNC1H1, CIART, CENPF, PRKX, ITGB1, SPAG9, SYNGR1, PLOD1, LARGE1, PTMA, CLCN3, TRPM3, TPPP, HOXC5, CFC1, FOXD4, ZNG1A, CEP63, MLLT6, SLTM, DRGX, NQO1, SLC30A1,
NOMO1, FEM1A, IRX2, ANGEL2, EMP3, PRDM2, SEZ6, ZMYM6, DLK1, KPNA1, TJP2, DOCK1, ZBTB41, SLX4IP, EOGT, TTL, GRTP1, TBL1X, TRAPPC5, STN1, NSMCE2, FSD1L, STX12, MNAT1, NINJ1,
PIK3R1, NDUFAF3, FOXQ1, IPMK, MEF2A, SLC25A4, ENTPD7, RAF1, GDPGP1, EBNA1BP2, MYL12A, ADCY4, HSPA1B, METTL24, TKFC, CNST, ZBED5, MAGT1, CBLN1, MIF, TTLL3, PPP1R14A, CTSW, DYNC2I2, NKX2-5,
CLNS1A, TJP3, PPOX, BRPF3, MTVR2, KATNAL1, ZBTB45, RPS11, PXMP2, WNT4, CD47, PIF1, MCMBP, CIAO1, KIAA1143, GM2A, ZFP36, THOC1, CUL7, SATB2, UBE2B, CHST12, PDGFA, SDR9C7, FOXA1,
MYO5A, LRP11, CTNNAL1, RANGRF, PIRT, ARTN, RPRM, H4C14, TFAP2B, TBX20, S100A14, ICAM5, GBX1, TMEM177, FOXL2, SPHK2, ST6GALNAC6, SAE1, FOXG1, ARHGAP27, BCS1L, COX7B, CLCN6, DLX1, CCR10,
TMEM256, RASSF5, ALDH6A1, IFI30, NUP107, ZEB2, ACLY, GTF3C6, ZNF688, SEMA6B, MTFR1, UBE2O, GLE1, HIGD1A, PPM1A, DTX4, EPB41L1, TENM4, TTC13, PPIB, CBL, RPL5, ROCK2, YWHAH, SPTAN1,
KAT2B, DLX5, NASP, TBC1D9B, ISLR2, CIRBP, UBXN4, C14orf39, B3GNT5, CHTF8, MRPL40, RBPMS, EEFSEC, ETV3, PPFIA3, APBA2, TEX10, ST13, CIAO2A, TXNL4A, PLOD3, SLK, SLC35E1, IQGAP1, NFIB,
IMPACT, TPRKB, HOXA11, ZNF175, COX14, HDAC10, CYP26A1, UBAP2, GARS1, ARL8B, AP1G1, KLHDC10, ARID3A, CITED2, TRMT2A, IPO13, ZFAND2A, EBF1, NTF3, SMIM15, DKK1, RPS14, NOD2, CKS2, LRRN2,
RHBDD3, RANBP2, COL8A2, TAS1R1, ARHGEF4, RARG, DMRT3, USP30, H2AX, POLR2D, ANAPC7, ITGB3BP, RAN, ZDHHC23, CYP27A1, AMER2, PSIP1, SPATA20, RBFA, AFG2A, ACVR1B, YWHAZ, AGPAT2, TMEM97, CIB1,
CGGBP1, TIMM13, HACD1, C9orf43, UNC5A, BEND7, ASAP3, APOBR, REV3L, NKX2-2, SPON1, CALHM2, CNNM3, ABL2, DR1, POU5F1, GFOD2, UBE2C, CUL3, EIF2A, CHST8, SLC4A1AP, CDPF1, STK32A, RAD23A,
EVX2, ABL1, SF3A1, C2CD3, SGO2, CYB5B, FOXJ2, FOXE3, POLR2I, ANXA9, RPP25, JAK2, EEF2K, HOGA1, MRPS2, MSI2, COPG2, PAX9, FKBP9, CCNB1, MIER2, UBE2Z, PLPP3, SON, CAMK1D,
LRRC8A, METTL3, CMTM4, FSAF1, CYP27B1, ATF7IP, LDHB, TNRC18, KDELR3, GTPBP6, FIZ1, PCNA, RNF185, WDR4, SMYD4, SERPINB6, DKKL1, RNF13, USP13, COQ9, CCNL2, IRF3, PRR19, KLF11, TUBE1,
CLIC1, ALDH3A2, LRRC8D, METRNL, MOCOS, GTF2A1, PDGFRA, ISL2, GBX2, PPIP5K1, TRIM35, IGFBP5, ZNF704, AKAP12, HYCC1, TBC1D31, RAB5A, MAP7, GAPDH, GLS, PABPC4, MACROD1, LEFTY1, VPS35L, HTR5BP,
RET, ATG101, OTX2, DHODH, EXT1, MAPK6, TFAP2C, ABCD1, EPB41L4A, DUOX1, KIF11, SLC66A2, NRAS, PLEK2, KRT8, DNAJC21, CDH11, TOMM22, NFATC2, SIAH1, NUSAP1, ARHGDIA, ATRAID, CCDC47, AGFG1,
SNAPC2, CDK5RAP2, FXR1, MAGIX, RAB12, TRPM7, THUMPD3, TMEM40, DOCK8, CTDSPL2, TIGD5, CASZ1, TNFSF13, NEUROG1, FKBP2, CD82, ABHD14B, TSPAN9, PNPLA2, CELSR1, ZKSCAN3, PLBD1, RGS11, CAPN1, SRSF5,
CSRP1, NUP133, UBA52, DARS1, THBS3, CORO1C, FARP2, PTK2B, EBF2, ZC3H12A, BCCIP, NDUFAF4, IGSF9, RGS2, PTGER4, ALX4, SDCBP, LRRC59, IFFO2, DMTN, GALNT1, ODAD1, TTC9C, OGFOD1, HOXA4,
ULK1, ACTB, ESRP1, GSTP1, PITX1, SPATA2L, FLAD1, HNRNPH1, CTDSP1, POLR2E, SLC44A1, MAFK, LHX8, PFKP, LYRM1, PIDD1, SASH3, USF2, SP8, ZNF593, ORC6, USP16, TRMT1L, MTMR10, COL4A1,
HSPA8, RNF216, ITPKB, VMAC, KANSL2, C12orf57, PCDHA12, ZNF384, ZNF536, CDC42EP5, NFAT5, GIGYF2, TCAIM, ZCRB1, ZNF768, ALG9, ZNHIT1, C8orf76, RPL8, CDKL2, KCNC2, ZNF438, SH2B3, BCL2L11, KAT14,
NFE2L2, PPP1R26, GXYLT1, RFTN2, RTN3, IFT140, TRIL, PPP1R15B, GJB3, KRT18, KLHL20, FASTK, SLC25A13, SUSD2, LMX1A, SIRAL1, EIF2AK2, NUF2, CENPT, MFAP3, GCGR, ATP5MF, FEZF2, MESD, RAB5C,
NEDD8, RAB23, TSPAN4, LAMA1, PEX13, TRA2B, RAVER2, SMDT1, MED21, TBC1D13, INSIG1, SRP19, AGBL5, HOXD11, RAB5B, MAP2, UVSSA, SLC33A2, RTN4R, TLCD1, VPS26A, PDSS1, MASTL, SUPT7L, TMED10,
TAMALIN, SIX2, GFER, DOHH, SYNGR3, TMEM231, BRD1, SDAD1, BMP8B, MRPL38, B3GNT4, IFITM2, ORMDL2, P4HTM, PAWR, BARHL2, ATP1B3, B4GALT5, H3C11, XPO6, DNAJC1, P2RX7, WIPF2, DUOXA1, CPSF3,
SDF2L1, EPHA2, HEXIM1, SNX21, TCF4, CCDC83, TSEN34, UBE2V1, HOXA10, TXN, GSX1, RAB5IF, CALM3, HOXA7, AK1, ZIC2, HS3ST3B1, FOXD3, CISH, YKT6, TMEM109, TUBA1B, MIDN, NFXL1, PITHD1,
DAP, ANAPC2, NUTF2, ZC3HAV1L, NUP43, TSPAN15, ADAT2, SP1, MTMR9, RYBP, ZNF784, E2F1, ZMYND15, ZFTA, OCEL1, C2CD2L, PCDH17, ARRDC1, NLRX1, NID1, PRKAA1, STK24, COX20, NXNL2, DHX35,
FLT1, ETV1, DCTN2, SPATA1, RPL17, BTG2, TLE1, TCF15, ZMYND11, TFCP2, PTGFR, MOB4, HSPA2, RPL18, PMS2, CYP2S1, BHLHE23, NEFL, PRKAB2, DSN1, HCFC1, LY75, SURF1, ENO1, D2HGDH,
LMTK2, THBS1, YWHAB, SCD, PLEKHF2, KIF9, STEAP3, ALYREF, PHLDA3, HAS2, PHF23, FABP3, SERTAD3, SF3B6, EPS15, RCC1, CDC42EP2, WDR20, ZDHHC24, RFC4, APOE, CC2D1B, PWWP2B, DMRT1, HNRNPF,
SUMF2, TCF3, TNFRSF13C, SLC26A2, AP2M1, GDPD5, GLB1, SPATS1, IRF9, MXD3, SIM2, PCK2, TANK, RAB43, RFX4, SNF8, PCDHGA12, CDC34, ABCG4, TRIM24, PCMTD1, BARX1, AHRR, RABL6, FPGS,
TRIM3, MAD2L2, PPARA, IFRD2, TRAPPC4, DECR1, SLC10A4, FGFR4, DNMT3A, CFAP410, HIVEP3, GPS1, PRUNE1, H4C4, LMF1, CINP, DMC1, UNC50, SHC3, KCNQ1, ARMC5, MAP3K21, SEC11A, PLEKHH3, TACSTD2,
LASP1, PGPEP1, COL6A1, VAPA, APRT, VWA1, MISP, PAFAH1B3, MGST3, CATSPERZ, LMBR1, DDIAS, MPLKIP, SRRM1, CMKLR2, SREBF1, ACOT7, LMO4, THEM6, ZNF296, VPS37C, MAP2K3, DDX11, HEXB, GCLC,
TAF5L, COQ7, LGALS8, TAL1, CDKN2A, CNIH1, DCPS, DNAJB1, PCGF1, PARP6, CPEB1, YES1, CD80, ZSWIM1, ATF2, UBQLN4, FAM8A1, HHIPL1, PITX2, MYH9, LIMD2, PAQR8, NIPSNAP2, HMGA2, SGK1,
BLVRB, GGA2, MCM10, CRBN, KLF4, CMTM7, DUSP7, AQP5, TMCO6, RPS15A, TCF21, MTBP, BMP8A, SLC75A1, TST, TOP3A, H3C10, NCAPG2, NFIA, FAM20B, PPP1R12A, FKBP1A, GFRA4, RNF19A, BRDT,
NDUFS7, FHOD3, OPLAH, MPND, CHD9, OLFML2A, TMEM50B, VAC14, THUMPD1, CYGB, ZFP62, ADSL, RPL15, TLN1, FMC1, RBFOX2, CARM1, XBP1, CD37, CACNA1A, ACAA2, ARHGEF17, SLC7A6OS, BMPR1A, CERS1,
AGO3, ECH1, MBTD1, MOV10, LSM3, PDIK1L, LMBR1L, RPL13A, TADA3, SLC5A6, DIO3, USP42, TMEM64, POLR2A, METTL23, DCLK2, TEX264, FKBP4, GTF3C4, DMAC2L, PSMD14, KAT2A, IQSEC3, ERI2, PHLDA2,
CIPC, WRAP73, TEAD2, APBA1, PRKD3, MOSPD3, MAZ, TOMM6, FAM114A1, PIP4K2B, PPCS, CLDN3, RAB10, ELAC1, FBXO38, STT3B, AHCY, SPCS2, HS3ST3A1, PPIL3, MRM3, SPC25, SUGCT, IL6ST, NCAPD2,
GNPAT, ZNRD2, ANKMY1, GATA2, CAB39, MYO1B, PDE4DIP, RIF1, IFNAR2, IFITM1, IDH1, BAG1, MAN2C1, ATP10A, TMEM54, TULP4, FBXO5, MTG2, ASTE1, CDKL1, NR2F1, OPN3, EVA1A, LOX, AP3D1,
PRKACA, SP4, TUFT1, ZMIZ1, HSPA9, YARS1, TPR, PIK3CB, RSRC2, LAP3, SPSB1, JARID2, GJB1, FBXO45, TMEM74, PLK3, GALK1, SERAC1, HDDC3, NR2C2AP, RPL36A, CRMP1, SKOR1, CAMK2D, MTERF3,
NARF, BOLA3, SMARCC1, PAK6, HERC4, PTEN, ZNF189, DDX55, KIF1C, NXT1, CDC37L1, LEFTY2, MECR, SPINT2, ATG4D, MED22, MTG1, LTBP2, CXCR4, CYB5A, DONSON, ZNF426, VEGFC, CCDC28A, KCTD15,
MATR3, CD9, IQGAP3, PKN2, PCSK4, TMEM150A, KCNK5, HELZ, CNGA1, SRR, POMP, PPP1R16A, MEGF9, PPP2CA, ANKRD28, HNRNPC, AKIRIN2, TCFL5, PRKAG1, GNPDA1, PLIN3, BAG4, FMNL1, CSTL1, SUZ12,
ARHGAP45, AP2A1, CA11, GID8, ZNF263, P2RY2, AHI1, DENND2C, SORT1, GPR152, KLF2, SORBS3, MREG, STK35, VGLL2, CEP126, PTPN21, GUCD1, RAB3C, BRME1, SNUPN, SUGP2, PPP1R35, H2BC13, MTMR12,
TRIP13, CCNF, PDZD11, TUBA4A, ATP13A1, PRDX2, DDX54, ATP1B1, USP32, NFYC, LRAT, SLC25A19, PLEKHG5, FBXO48, RASGRP1, SCN4B, TMEM59L, INO80, EVPL, CAVIN3, TDRD1, NFATC4, HERPUD2, GNPTAB, NDUFB4,
TMEM219, UNC45A, RDH5, RPL4, FOXF2, DUSP10, KRT85, EIF5B, SGCB, BABAM2, DEPDC7, SRD5A3, LRRC57, CRYBA4, MRPL50, HOXB9, BMPER, DTD1, UVRAG, C1QL4, CAPN2, MTMR4, SLC2A3, SOX1, GJB5,
TK1, SLC15A3, KLF13, GDPD3, APH1A, RASSF3, ARL4D, FBXW4, MATCAP1, SMARCAD1, RAPGEF6, FOXN2, CDK16, ELAVL2
